Relations of Homo sapiens HOXD11 in MSigDB transcription factor motif sets, through Pathway Commons

HOXD11 has its expression controlled by CREB1; GFI1; GTF2A1; GTF2A2; OR5I1; POU2F1; POU3F2.